GO term: histone H3K36me2/H3K36me3 demethylase activity
Species: Rattus norvegicus
Database: Gene Ontology annotations
Description: Catalysis of the removal of a methyl group from a tri- or a dimethyl-lysine residue at position 36 of the histone H3 protein. This is a dioxygenase reaction that is dependent on Fe(II) and 2-oxoglutarate.
Identifier: GO:0140681
Synonyms: histone H3-tri/dimethyl-lysine-36 demethylase activity
Parent terms: is a histone H3K36 demethylase activity
Aspect: molecular function
Evidence codes: IEA electronic annotation; ISO sequence orthology

Genes annotated directly (1):
- Kdm4a (lysine demethylase 4A): enables, IEA; ISO
